Disease: dentin dysplasia type IB
Species: Xenopus laevis
Database: Alliance of Genome Resources disease annotations
Description: A dentin dysplasia characterized by teeth with crowns that have normal morphology and roots that are short, blunt, and malformed, resulting in tooth hypermobility and subsequent exfoliation of permanent dentition starting in the second decade that has material basis in heterozygous mutation in the VPS4B gene on chromosome 18q21.
Identifier: DOID:0070705
Synonyms: DENTIN DYSPLASIA, TYPE IB
Parent terms: is a autosomal dominant disease; is a dentin dysplasia
Evidence codes: IEA electronic annotation

Associated genes (2):
- vps4b.L (vacuolar protein sorting 4 homolog B L homeolog): implicated via orthology, IEA based on VPS4B (Hsa)
- vps4b.S (vacuolar protein sorting 4 homolog B S homeolog): implicated via orthology, IEA based on VPS4B (Hsa)
